GO term: adenylate cyclase-activating G protein-coupled receptor signaling pathway
Species: Macaca mulatta
Database: Gene Ontology annotations
Description: A G protein-coupled receptor signaling pathway in which the signal is transmitted via the activation of adenylyl cyclase activity which results in an increase in the intracellular concentration of cyclic AMP (cAMP). This pathway is negatively regulated by phosphodiesterase, which cleaves cAMP and terminates the signaling.
Identifier: GO:0007189
Synonyms: adenylate cyclase-activating GPCR signaling pathway; G protein signaling, adenylate cyclase activating pathway; G protein signaling, adenylyl cyclase activating pathway; G protein signalling, adenylate cyclase activating pathway; G protein signalling, adenylyl cyclase activating pathway; G-protein signaling, adenylate cyclase activating pathway
Parent terms: is a adenylate cyclase-modulating G protein-coupled receptor signaling pathway
Child terms with annotated genes: adenylate cyclase-activating dopamine receptor signaling pathway (7); adenylate cyclase-activating serotonin receptor signaling pathway (5); ligand-independent adenylate cyclase-activating G protein-coupled receptor signaling pathway (2); adenylate cyclase-activating G protein-coupled bile acid receptor signaling pathway (2); adenylate cyclase-activating adrenergic receptor signaling pathway (13)
Aspect: biological process
Evidence codes: IBA biological aspect of ancestor; IEA electronic annotation; ISS sequence or structural similarity

Genes annotated directly (1):
- CRHR1 (corticotropin releasing hormone receptor 1): involved in, IEA; IBA; ISS

Genes annotated directly: involved in, IEA; IBA (4):
ADCY7, ADCY9, GHRHR, GPR161

Genes annotated directly: involved in, IBA; IEA (33):
MC4R, MC1R, ADGRD1, LOC114675571, PTGIR, GPR4, ADCY1, ADCY5, PTGER2, ADCY2, PRKACA, CALCA, ADGRF1, CALCR, ADM, PTGER4, MC3R, PTH1R, PRKAR1A, GCGR, TSHR, GPR65, ADCY8, GPR78, GPR26,
A0A1I7Q488, LHCGR, ADCY3, CALCRL, GLP1R, ADCY6, GPR119, MC5R

Genes annotated directly: involved in, IEA (44):
AVPR2, CRHR2, TACR1, ADGRG5, RAP1A, ADGRG4, ADCYAP1, RAP1B, TRH, GPHA2, FFAR4, ADRB1, OR4M1, ADRB2, LOC694289, TAAR5, RAMP3, DGKQ, OPN4, DRD1, GCG, GPHB5, VIPR2, GPR62, ADGRG2,
A0A5F7ZV16, ABCA1, ADCYAP1R1, GIPR, GIP, OR51E2, PF4, GPR68, CXCL11, DRD5, HTR4, ADRB3, SCTR, LOC721403, SCT, RAMP1, VIPR1, GHRH, RAMP2

Genes annotated directly: involved in, IBA (45):
- S1PR2 (sphingosine-1-phosphate receptor 2)
- S1PR5 (sphingosine-1-phosphate receptor 5)
- PRKACG (protein kinase cAMP-activated catalytic subunit gamma)
- CNR2 (cannabinoid receptor 2)
- FSHR (follicle stimulating hormone receptor)
- LPAR3 (lysophosphatidic acid receptor 3)
- S1PR3 (sphingosine-1-phosphate receptor 3)
- GPR3 (G protein-coupled receptor 3)
- A0A5F7ZY49
- PRKAR2A (protein kinase cAMP-dependent type II regulatory subunit alpha)
- ADORA2B (adenosine A2b receptor)
- ADGRG6 (adhesion G protein-coupled receptor G6)
- LPAR1 (lysophosphatidic acid receptor 1)
- ADM2 (adrenomedullin 2)
- PTH (parathyroid hormone)
- ADGRF3 (adhesion G protein-coupled receptor F3)
- PTGFR (prostaglandin F receptor)
- PRKX (protein kinase, X-linked)
- TBXA2R (thromboxane A2 receptor)
- GPR157 (G protein-coupled receptor 157)
- PRKAR2B (protein kinase cAMP-dependent type II regulatory subunit beta)
- ADCY4 (adenylate cyclase 4)
- GPR12 (G protein-coupled receptor 12)
- H9H2Q7
- S1PR1 (sphingosine-1-phosphate receptor 1)
- TMEM116 (transmembrane protein 116)
- GNAQ (G protein subunit alpha q)
- ADM5 (adrenomedullin 5 (putative))
- PTGER1 (prostaglandin E receptor 1)
- GPR6 (G protein-coupled receptor 6)
- RXFP1 (relaxin family peptide receptor 1)
- RXFP2 (relaxin family peptide receptor 2)
- LGR6 (leucine rich repeat containing G protein-coupled receptor 6)
- CNR1 (cannabinoid receptor 1)
- ADGRF4 (adhesion G protein-coupled receptor F4)
- PTHLH (parathyroid hormone like hormone)
- CALCB (calcitonin related polypeptide beta)
- PRKACB (protein kinase cAMP-activated catalytic subunit beta)
- PTGER3 (prostaglandin E receptor 3)
- LPAR2 (lysophosphatidic acid receptor 2)
- GAL (galanin and GMAP prepropeptide)
- PRKAR1B (protein kinase cAMP-dependent type I regulatory subunit beta)
- ADISSP (adipose secreted signaling protein)
- ADGRF5 (adhesion G protein-coupled receptor F5)
- UCN2 (urocortin 2)

Genes annotated directly: involved in, IEA; ISS (4):
VIP, GPER1, TAAR1, CXCL10

Further genes annotated to more specific terms (13):
ADRA1A, ADRA1B, ADRA1D, ADRA2A, CHRM1, DRD3, GNAL, GPBAR1, GPR101, GPR61, HTR6, HTR7, RAPGEF2
